NEK1
Homo sapiens, Enrichr library BioPlex 2017

Set type: proteins that physically interact with the named protein or belong to its complex
Resource: http://bioplex.hms.harvard.edu/

Genes (11):
CAMK2D, ALS2, VTN, WDR83, CPNE2, CTDSP2, ODAD4, SKAP1, KIF2B, TEKT4, VPS26B
